Organism: Homo sapiens
Source: Enrichr library DisGeNET
Set type: genes associated with a disease
Resource: https://www.disgenet.org

Genes (48):
PCNT, ODAPH, OCRL, PLEC, ITGB6, CYP27B1, FGF10, ERCC4, CLDN1, NECTIN4, LAMC2, PEX1, ROGDI, NF1, ENAM, GNAS, LAMA3, TPH1, OFD1, TH, STX16, EP300, AIRE, VDR, CREBBP,
FLNB, COL7A1, GRHL2, PEX6, RUNX2, FGFR2, HMGN2, FGFR3, IFT122, KCNJ2, AMBN, KRT14, LONP1, TPH2, LAMB3, ITGB4, ITGA6, ALDH3A2, COG6, ATR, GJA1, AMELX, PORCN

Gene set: Dental Enamel Hypoplasia
